Organism: Homo sapiens
Source: Harmonizome dataset CCLE Cell Line Gene Mutation Profiles
Set type: cell line
Association: gene-cell line associations by mutation of gene in cell line
Measurement: gene mutation by hybrid capture sequencing

Genes (114):
TEC MAP3K11 HNF1A ILK MAP3K6 NR1H2 FGFR2 PDGFRA KMT2C NF1 AAK1 GRIA3 MLLT6 WLS FLI1 CDK18 PRKD3 CSNK1E NPM1 PPARGC1A PRKDC MYLK CAMK4 AURKC MYH9
NEK3 MAP3K1 RAF1 EIF4G1 RBBP8 EP300 BCR NOTCH4 RCBTB2 MAPK7 STK31 FGFR3 HIF1A CDH3 TRIO CHD9 ALPK1 PEX5L MAPKAPK2 ETV1 TRIM42 TTL TRIM33 RICTOR FN1
MAST4 RAP1GDS1 RUNX1T1 FYN ADAMTS19 ADGRG4 EPHA6 CNTN5 LRRC7 AIFM1 HMGA2 STRADA MLKL PDE4DIP ADAM17 CARD10 TP53 RPS6KL1 TAF1 XPA PGGT1B CLTCL1 NCAM1 MAP2K1 ALPK2
FANCD2 THBS3 TG NEK8 EXT1 AKAP12 RPS6KC1 PAPPA PTPRD IGF1R MAP3K2 DST PAX3 TTN NEDD8 HDAC4 ERCC4 CEP43 RECQL4 EIF4E TP63 PIK3CA FLNC PKMYT1 NLRP3
MAML3 CHD8 APAF1 MAP3K14 NPR1 MYCN KLK7 CREB3L2 RPS6KA5 HOXC11 DAPK1 MAST2 TMEM123 MET

Gene list: HCC202
disease: primary ductal carcinoma (Cell Line Ontology, CLO_0003649)
